Relations of Homo sapiens MAGOHB in MSigDB transcription factor motif sets, through Pathway Commons

MAGOHB has its expression controlled by ZEB1.